# virion binding

Organism: Drosophila melanogaster
Source: Gene Ontology annotations
Aspect: molecular function
Evidence codes: IDA direct assay

Binding to a virion, either by binding to components of the capsid or the viral envelope.

Genes annotated directly (2):
- Toll-7 (Toll-7): enables, IDA PMID:22464169; IDA PMID:31088910
- Tl (Toll): enables, IDA PMID:31088910

Identifier: GO:0046790
Parent terms: is a protein binding
